# coronary stenosis

Organism: Saccharomyces cerevisiae S288C
Source: Alliance of Genome Resources disease annotations
Evidence codes: IEA electronic annotation

Narrowing or constriction of a coronary artery.

Associated genes (1):
- BNI4 (Bni4p): implicated via orthology, IEA based on PHACTR1 (Hsa)

Further genes annotated to more specific terms (3):
KSS1 HMX1 FUS3

Identifier: DOID:4248
Synonyms: coronary artery stenoses; coronary artery stenosis; coronary stenoses
Parent terms: is a coronary artery disease; is a Coronary Disease
Child terms with annotated genes: coronary restenosis (3)
